GO term: enzyme inhibitor activity
Species: Candidozyma auris
Database: Gene Ontology annotations
Description: A molecular function regulator that reduces a catalytic activity.
Identifier: GO:0004857
Parent terms: is a enzyme regulator activity; is a molecular function inhibitor activity
Child terms with annotated genes: kinase inhibitor activity (1); phosphatase inhibitor activity (5); peptidase inhibitor activity (1); ubiquitin-protein transferase inhibitor activity (1)
Aspect: molecular function
Evidence codes: IEA electronic annotation

Genes annotated directly (2):
- CJI97_003460: enables, IEA
- B9J08_004769: enables, IEA

Further genes annotated to more specific terms (8):
B9J08_001386, B9J08_003066, B9J08_003206, B9J08_003611, B9J08_004346, B9J08_004549, B9J08_005018, CJI97_001218
